# NFE2L2 human tf ARCHS4 coexpression

Organism: Homo sapiens
Source: Enrichr library ARCHS4 TFs Coexp
Set type: genes whose expression correlates most with the named gene across public RNA-seq samples
Resource: http://amp.pharm.mssm.edu/archs4

Genes (299):
CTSZ PXDC1 MPZL2 ZC3H12A ZNFX1 PARP4 MYO9B TGOLN2 NR3C1 CTNNA1 ETS2 TNFAIP6 TNFRSF1A LACC1 IQGAP1 KCNQ1 MAP3K5 CREG1 GCLC ZC3HAV1 MAPK13 PARP12 PPIF MMP19 CTSA
CAST RNF19B TRIM29 NCSTN PLEKHM2 ELF3 TRAF1 HBEGF ATP6V0E1 PI4K2A PLEKHO2 ADAM9 TMEM127 TGFBR2 CDKN2B SLAMF7 ALDH3A2 MAPKAPK2 PPARD SGMS2 TRIM25 FOLR2 MGLL THBD EFCAB14
CXCL8 DAB2 METRNL CD40 DUSP5 RASL11A TMEM51 FNDC3B TACSTD2 SERPINB2 BCL3 MAFB ANXA5 PLEKHS1 ARHGAP18 CTSL STX11 CYP27A1 ACSL1 NPL TRAF3 HEXA GRINA UBE2Z ARFGAP3
APOL6 ZDHHC5 CCRL2 MUC4 ASAH1 CD68 GBP3 RP11-443P15.2 IL1A TYROBP FUCA1 SCAMP2 NIBAN2 MS4A4A FCGRT HCAR2 RAB7B TNS3 EHD1 S100A11 FTL SMAD3 IRAK2 CCL2 ITPRIPL2
LAMP1 LILRB2 LAP3 TOM1 KMO FTH1 SNX9 PLSCR1 CLDN23 PLXNB2 GPR84 SCPEP1 IFNAR1 GBP2 SPHK1 TNIP1 PFKFB3 VPS37C CMKLR1 CCR1 RNASE1 LGMN TMED5 FOSL2 CD4
SLC31A2 LRP10 GNS C3AR1 NFKBIE SLC15A3 RNF144B MGAT1 CEBPB OLR1 DHRS9 BCL2A1 PICALM ARHGAP10 BHLHE40 AQP3 MAN2B1 CAPN2 IL1B AC093616.4 GM2A NFKB2 RGL1 NFKB1 RRAD
CYFIP1 DRAM1 NUCB1 TPCN1 CCDC9B IL1R1 CHMP4B B4GALT1 CXCL17 GRN EMP1 NIPAL4 PIK3R5 FLVCR2 TRPV4 EHF GPR137B CTNND1 LHFPL2 CTSH RP11-468E2.1 ABCD1 IL4I1 MMP14 HNMT
PSAP TBC1D2 CXCL3 SIRPA GK CD274 SDC4 TNFAIP2 PIM3 SPSB1 CD83 ZNF267 CXCL2 SLC43A2 TRIP10 MYOF SRC IL1RN IER3 ALCAM AMPD3 SOCS3 INSIG1 ALDH3B1 IL13RA1
SQSTM1 ETV3 CDKN1A PLAUR TJP2 VSIG4 ANXA11 VAMP3 OSGIN1 SRXN1 NINJ1 WFDC2 NEK6 LAMP2 EPAS1 EPHX1 CTSB FPR3 ANO6 STAB1 C1QC CD9 PRKCD CYP1B1 TNF
SP1 OSMR GPR68 GBA1 PLD1 CD59 PPL SLC30A1 GPNMB SLC7A11 CREB3L2 SIGLEC1 BPIFA1 KLF5 CTSD TSPAN4 SQOR CCR5 CXCL16 NPC2 DTX3L ENG N4BP1 TDRD7 MSC
SUSD6 MVP STOM LAPTM4A EMILIN2 RIPK1 VMO1 TPP1 IFIH1 IL15RA CSTB TMBIM1 IFI30 TSPAN1 IFNGR2 TPRA1 PLA2G7 ARHGAP31 ATP13A3 LILRB4 RBM47 COXFA4L3 GASK1B SBNO2 PDCD6IP
DTX2 AHR B4GALT5 SOD2 TLR2 LACTB C1QA SGPP2 TBC1D8 PTGS2 TMEM123 CD163L1 MTF1 TNIP3 MYO1E TICAM1 ACOD1 PILRA ATF3 CD163 RAB20 USP12 FNIP2 HEXB
